Gene list: Frasier syndrome
Species: Homo sapiens
Database: Enrichr library Rare Diseases GeneRIF ARCHS4 Predictions
Set type: genes associated with a disease
Resource: https://www.ncbi.nlm.nih.gov/gene/about-generif

Genes (200):
AC005077.14, AC006116.14, AC022153.1, AC130709.1, ACSBG2, ACTL7A, AKAP4, AKNAD1, ALMS1, AMHR2, ANO7L1, ASB12, BASP1P1, C10orf120, C10orf53, C11orf42, C16orf78, C20orf141, C20orf173, C21orf140, C2orf78, C3orf22, C9orf50, CABS1, CALR3,
CAPZA3, CCDC188, CCDC54, CES5A, CES5AP1, CFAP144P1, CLEC18B, CPAP, CRISP2, CTA-246H3.8, CTAGE1, CTC-441N14.4, CYLC2, DNAJB7, DNAJB8, DRICH1, DUSP21, EIF4BP8, ELOA2, ETNK2, FAM180B, FAM209B, FNDC8, FSCB, GABRB2,
GARIN1B, GARIN3, GARIN6, GATA4, GATM, GOLGA8T, GPR18, GTF2IP12, GTF2IP20, GTSF1L, HMGB4, HOMER2P1, HSFX2, HSFY1, HSFY1P1, HSFY2, INHA, IQCF4P, IRGC, KASH5, KIF2B, LRRC37A12P, LRRC37A3, LRRC37A4P, LRRC37A6P,
LRRC74A, LRTM3, LY6G6E, MAGEB3, MARCHF3, MATR3, MS4A14, NEDD9, NPIPB7, NSUN4, NUP98, ODF1, OR2H1, OR7E104P, OR7E156P, PAX2, PEG3, PGK2, PLBD2, POU2AF3, PRM1, PRM2, PRM3, PRNT, PRSS37,
PRSS54, QKI, RAD21L1, REEP6, RGPD3, RGS22, RNASEH1P2, RNF133, RNF148, RNF151, RP1-130L23.1, RP11-1023L17.2, RP11-1109M24.13, RP11-114H24.2, RP11-12A20.7, RP11-1379J22.7, RP11-162O14.1, RP11-162O14.2, RP11-244K5.6, RP11-249L12.1, RP11-24M17.5, RP11-266L9.3, RP11-271K11.5, RP11-360D2.1, RP11-384K6.6,
RP11-486O13.5, RP11-526D8.7, RP11-527L4.9, RP11-613H2.1, RP11-798K23.3, RP11-823P9.3, RP11-844P9.2, RP11-848G14.5, RP11-91K8.4, RP11-98J23.1, RP13-254B10.1, RP3-393P12.1, RP4-816N1.8, RP5-1042K10.12, SEC14L1, SERPINA5, SERPINF1, SMCP, SOFU1, SOX30, SPACA4, SPANXN1, SPANXN5, SPATA2P1, SPATA3,
SPATA31A1, SPATA31A3, SPATA31A5, SPATA31A6, SPATA31C1, SPATA31C2, SPATA31D1, SPATA31D3, SPATA31D5P, SPATA31E1, SPATA31F1, SPATA31F2P, SPATA6, SPG7, SPMAP1, SPPL2C, SRRM5, SUMO1P1, SUSD3, TAC4, TBATA, TBC1D28, TBC1D3F, TCP11, TEKT5,
TEX44, TEX55, TEX56P, TMCO2, TMCO5B, TMEM26, TMEM31, TNP1, TPD52L3, TPPP2, TRIM42, TRMT5, TSKS, TSSK3, TSSK6, TXNDC2, U51561.1, UBE2U, UBQLNL, USB1, VN1R48P, WDR64, ZBTB7C, ZIM2, ZNRF4
